Organism: Mus musculus
Source: Mouse Genome Informatics, Mammalian Phenotype annotations of single-gene genotypes
Further genes annotated only to more specific terms: 734

Genes whose perturbation gives this phenotype (67):
- 4933427D14Rik (RIKEN cDNA 4933427D14 gene): 4933427D14Rik<tm1.1(KOMP)Vlcg>/4933427D14Rik<tm1.1(KOMP)Vlcg>; 4933427D14Rik<tm1.1(KOMP)Vlcg>/4933427D14Rik<tm1.1(KOMP)Vlcg> PMID:34241634
- Aars1 (alanyl-tRNA synthetase 1): Aars1<tm1.1Slac>/Aars1<tm1.1Slac> PMID:25422440
- Afg2b (AFG2 AAA ATPase homolog B): Afg2b<em1(IMPC)Bay>/Afg2b<em1(IMPC)Bay>
- Atp5f1d (ATP synthase F1 subunit delta): Atp5f1d<em1(IMPC)Bay>/Atp5f1d<em1(IMPC)Bay>
- Banf1 (BAF nuclear assembly factor 1): Banf1<em1(IMPC)J>/Banf1<em1(IMPC)J>
- Borcs6 (BLOC-1 related complex subunit 6): Borcs6<tm1.1(KOMP)Vlcg>/Borcs6<tm1.1(KOMP)Vlcg> PMID:35726782
- Cct7 (chaperonin containing TCP1 subunit 7): Cct7<em1(IMPC)J>/Cct7<em1(IMPC)J>
- Cct8 (chaperonin containing TCP1 subunit 8): Cct8<em1(IMPC)J>/Cct8<em1(IMPC)J>
- Cdc37 (cell division cycle 37): Cdc37<em1(IMPC)J>/Cdc37<em1(IMPC)J>
- Cherp (calcium homeostasis endoplasmic reticulum protein): Cherp<em1(IMPC)J>/Cherp<em1(IMPC)J>
- Clp1 (CLP1, cleavage and polyadenylation factor I subunit): Clp1<em2Slac>/Clp1<em2Slac> PMID:34548404
- Ctps1 (cytidine 5'-triphosphate synthase 1): Ctps1<tm1d(KOMP)Wtsi>/Ctps1<tm1d(KOMP)Wtsi> PMID:38438357
- Ddx21 (DExD box helicase 21): Ddx21<em1(IMPC)Bay>/Ddx21<em1(IMPC)Bay>
- Ddx3x (DEAD box helicase 3, X-linked): Ddx3x<tm1.2Lyou>/Y PMID:27179789
- Ddx47 (DEAD box helicase 47): Ddx47<em1(IMPC)Bay>/Ddx47<em1(IMPC)Bay>
- Dhx15 (DEAH-box helicase 15): Dhx15<em1(IMPC)Tcp>/Dhx15<em1(IMPC)Tcp>
- Dohh (deoxyhypusine hydroxylase/monooxygenase): Dohh<tm1.2Sbal>/Dohh<tm1.2Sbal> PMID:24832488
- Eif2s1 (eukaryotic translation initiation factor 2, subunit 1 alpha): Eif2s1<em1(IMPC)Mbp>/Eif2s1<em1(IMPC)Mbp>
- Elof1 (ELF1 homolog, elongation factor 1): Elof1<tm1.1(KOMP)Vlcg>/Elof1<tm1.1(KOMP)Vlcg> PMID:31276560
- Eny2 (ENY2 transcription and export complex 2 subunit): Eny2<em1(IMPC)Bay>/Eny2<em1(IMPC)Bay>
- Exoc2 (exocyst complex component 2): Exoc2<em1(IMPC)J>/Exoc2<em1(IMPC)J>
- Exosc1 (exosome component 1): Exosc1<em1(IMPC)J>/Exosc1<em1(IMPC)J> PMID:37940010
- Exosc2 (exosome component 2): Exosc2<em1(IMPC)J>/Exosc2<em1(IMPC)J> PMID:37940010
- Gpn1 (GPN-loop GTPase 1): Gpn1<em1(IMPC)J>/Gpn1<em1(IMPC)J>
- Gtpbp4 (GTP binding protein 4): Gtpbp4<em1(IMPC)Tcp>/Gtpbp4<em1(IMPC)Tcp>
- Ipo7 (importin 7): Ipo7<em1(IMPC)Mbp>/Ipo7<em1(IMPC)Mbp>
- Kars1 (lysyl-tRNA synthetase 1): Kars1<Gt(AJ0130)Wtsi>/Kars1<Gt(AJ0130)Wtsi> PMID:26091349
- Mov10 (Mov10 RISC complex RNA helicase): Mov10<Gt(IST13267G7)Tigm>/Mov10<Gt(IST13267G7)Tigm> PMID:28662698
- Mrm3 (mitochondrial rRNA methyltransferase 3): Mrm3<tm1.1(KOMP)Vlcg>/Mrm3<tm1.1(KOMP)Vlcg>
- Nars1 (asparaginyl-tRNA synthetase 1): Nars1<em1(IMPC)Bay>/Nars1<em1(IMPC)Bay>
- Ndc80 (NDC80 kinetochore complex component): Ndc80<em1(IMPC)J>/Ndc80<em1(IMPC)J>
- Nsl1 (NSL1, MIS12 kinetochore complex component): Nsl1<em1(IMPC)J>/Nsl1<em1(IMPC)J>
- Nup155 (nucleoporin 155): Nup155<em1(IMPC)Mbp>/Nup155<em1(IMPC)Mbp>
- Obsl1 (obscurin-like 1): Obsl1<tm1.2Slan>/Obsl1<tm1.2Slan> PMID:31098411
- Pdcd7 (programmed cell death 7): Pdcd7<em1(IMPC)Mbp>/Pdcd7<em1(IMPC)Mbp>
- Pibf1 (progesterone immunomodulatory binding factor 1): Pibf1<tm1.1(KOMP)Vlcg>/Pibf1<tm1.1(KOMP)Vlcg> PMID:34241634
- Polr1a (polymerase (RNA) I polypeptide A): Polr1a<em1Knwea>/Polr1a<em1Knwea> PMID:37075751; Polr1a<tm1a(EUCOMM)Hmgu>/Polr1a<tm1a(EUCOMM)Hmgu> PMID:37075751; Polr1a<tm1d(EUCOMM)Hmgu>/Polr1a<tm1d(EUCOMM)Hmgu> PMID:37075751
- Prim1 (DNA primase, p49 subunit): Prim1<em1(IMPC)J>/Prim1<em1(IMPC)J>
- Psmd11 (proteasome (prosome, macropain) 26S subunit, non-ATPase, 11): Psmd11<tm1.2Qit>/Psmd11<tm1.2Qit> PMID:33517884
- Rad54l2 (RAD54 like 2 (S. cerevisiae)): Rad54l2<em1(IMPC)Tcp>/Rad54l2<em1(IMPC)Tcp>
- Riok1 (RIO kinase 1): Riok1<em1(IMPC)J>/Riok1<em1(IMPC)J>
- Rnf111 (ring finger protein 111): Rnf111<em2Fzh>/Rnf111<em2Fzh> PMID:38874713
- Rpain (RPA interacting protein): Rpain<em1(IMPC)J>/Rpain<em1(IMPC)J>
- Rps27 (ribosomal protein S27): Rps27<em1Mbar>/Rps27<em1Mbar> PMID:37306301
- Rreb1 (ras responsive element binding protein 1): Rreb1<em1Rtpl>/Rreb1<em1Rtpl> PMID:32938917
- Scfd1 (Sec1 family domain containing 1): Scfd1<em1(IMPC)Tcp>/Scfd1<em1(IMPC)Tcp>
- Sec61g (SEC61 translocon subunit gamma): Sec61g<em1(IMPC)J>/Sec61g<em1(IMPC)J>
- Smarce1 (SWI/SNF related BAF chromatin remodeling complex subunit E1): Smarce1<em1(IMPC)J>/Smarce1<em1(IMPC)J>
- Son (Son DNA binding protein): Son<em1.1Bcgen>/Son<em1.1Bcgen> PMID:38290089
- Srsf7 (serine and arginine-rich splicing factor 7): Srsf7<em1Mmri>/Srsf7<em1Mmri> PMID:32146325
- Taf12 (TATA-box binding protein associated factor 12): Taf12<em1(IMPC)Mbp>/Taf12<em1(IMPC)Mbp>
- Taf13 (TATA-box binding protein associated factor 13): Taf13<em1(IMPC)J>/Taf13<em1(IMPC)J> PMID:38593904
- Tardbp (TAR DNA binding protein): Tardbp<tm1.1Jrob>/Tardbp<tm1.1Jrob> PMID:24740308
- Tasor (transcription activation suppressor): Tasor<MommeD20>/Tasor<MommeD20> PMID:24781204
- Tbcb (tubulin folding cofactor B): Tbcb<em1(IMPC)Bay>/Tbcb<em1(IMPC)Bay>
- Tbcc (tubulin-specific chaperone C): Tbcc<em1(IMPC)J>/Tbcc<em1(IMPC)J>
- Thoc3 (THO complex 3): Thoc3<em1(IMPC)J>/Thoc3<em1(IMPC)J>
- Tomm20 (translocase of outer mitochondrial membrane 20): Tomm20<em1(IMPC)J>/Tomm20<em1(IMPC)J>
- Trit1 (tRNA isopentenyltransferase 1): Trit1<tm1.1(KOMP)Vlcg>/Trit1<tm1.1(KOMP)Vlcg>
- Tsen54 (tRNA splicing endonuclease subunit 54): Tsen54<em1(IMPC)J>/Tsen54<em1(IMPC)J>
- Ttc1 (tetratricopeptide repeat domain 1): Ttc1<em1(IMPC)Mbp>/Ttc1<em1(IMPC)Mbp>
- Tubgcp2 (tubulin, gamma complex component 2): Tubgcp2<em1(IMPC)Tcp>/Tubgcp2<em1(IMPC)Tcp>
- Utp4 (UTP4 small subunit processome component): Utp4<em1(IMPC)J>/Utp4<em1(IMPC)J>
- Wbp11 (WW domain binding protein 11): Wbp11<em1Gcha>/Wbp11<em1Gcha> PMID:33276377
- Ykt6 (YKT6 v-SNARE homolog (S. cerevisiae)): Ykt6<em1(IMPC)J>/Ykt6<em1(IMPC)J>
- Zc3h4 (zinc finger CCCH-type containing 4): Zc3h4<em1(IMPC)Mbp>/Zc3h4<em1(IMPC)Mbp>
- Zwint (ZW10 interactor): Zwint<em1(IMPC)J>/Zwint<em1(IMPC)J>

Phenotype: embryonic lethality prior to organogenesis, complete penetrance
death of all organisms prior to the completion of embryo turning (Mus: E9-9.5)
Identifier: MP:0014259
Synonyms: complete embryonic lethality prior to organogenesis
Parent terms: is a embryonic lethality prior to organogenesis; is a embryonic lethality prior to tooth bud stage, complete penetrance
Child terms with annotated genes: embryonic lethality at implantation, complete penetrance (35); embryonic lethality before implantation, complete penetrance (196); embryonic lethality between implantation and placentation, complete penetrance (533)
